Organism: Homo sapiens
Source: Harmonizome dataset DISEASES Text-mining Gene-Disease Association Evidence Scores
Set type: disease
Association: gene-disease associations from automated text-mining of biomedical literature
Measurement: association by text-mining

Genes (310):
BPI, GADL1, TRH, MAOA, HTR1A, SLC6A4, CRH, BDNF, POMC, CFAP91, DISC1, NDUFV2, COMT, NPEPPS, ALG9, DEFB107B, PCDHB4, CDH12, DTNBP1, DEFB1, SYT4, CINP, PI4K2B, PRL, PCDH12,
CDH18, TSNAX, CLOCK, KATNB1, GOLPH3, ZNF80, NRG1, GSK3B, DBH, CDH10, KYAT3, TUBA8, GABRA5, RNF123, SEMA3D, CRHBP, PAFAH1B3, INPP1, SLC4A10, RGS4, GRID1, IMPA1, TPH2, MAOB, CDH9,
FLNA, ANK3, HTR2A, DRD2, SLC18A1, DRD3, CDH15, KCNH7, ADARB1, RORB, GRIK3, FEZ1, CDH8, KCTD12, NTRK2, EPHA6, PDCD2, SLC6A3, CHRNA2, SLC22A16, NTF4, HPS6, PTPN7, BMAL1, PDE4B,
CDK14, EGR3, TRPC3, HTR5A, KAT6B, ALDH4A1, SLC16A8, RNASE2, DEAF1, GABRB1, HTR2C, CHRM2, MFGE8, CHD1L, CORT, CACNA1C, EGOT, DRD4, DAO, GRIA1, AVPR1B, SRPX2, SNAP25, SUCLG2, GABRB2,
PURA, MARCKS, CLPB, DPYSL3, HTR3A, INS, GRIA2, KPNA1, ANKK1, EGR4, PPIG, NR3C1, TOR1A, PDP1, SULT4A1, NGF, CACNB2, NRXN3, AUTS2, AK2, PRG4, IDO1, SP8, TP73, ST3GAL1,
SLC6A2, LDB1, AHRR, PCDH10, GNRH1, EHMT1, CYP2C19, DNAH8, SRCIN1, CARS1, UBD, IL6, AKR1A1, SPR, CYP1A2, GHRH, AMY1C, AMY1B, AMY1A, NPAS2, CRP, XG, PIR, RASGRP1, KIF1A,
DRD1, DIO1, PTPRG, PSMB4, ATP2A2, HTR4, KMO, MIER1, IL2RB, ATP1A3, PER2, PRRC2A, RAP1GAP, GRM3, DAOA, AANAT, PLCB1, PER1, GSK3A, RBFOX1, SLC18A2, EEF2, CYP2D7, P2RX7, BSN,
CYP2D6, DBI, NDEL1, NR1I2, POLG, FEV, HOMER1, ZNF436, ADCYAP1, GRM4, TES, PCNT, HRH1, IFI30, OXT, CRY1, DDC, NTF3, TPH1, PGRMC1, TH, GH1, SEPTIN2, KCNN3, STYK1,
TMTC1, NPS, NRCAM, PNP, PEG10, CLPS, NKX2-2, SGSH, MC2R, SYNE1, HP, CDH11, UGT2B7, HPR, VIT, BCO1, DPYSL2, NR4A2, ENDOG, CCK, PCSK7, NPY, PTH, LCT, AGPS,
FGA, FXYD1, FGD1, RACK1, GNAQ, EFS, PPARGC1A, PRSS21, TNFRSF14, ALAS1, PMEL, HNMT, MGAM, MGP, SOX10, SLC17A7, TF, PHYH, NSF, CASK, MMP12, ACHE, PER3, TRPC1, EPGN,
SULT2A1, PRODH, CCL11, MIXL1, EGR2, EP300, CYP27A1, PNPLA2, DNAJB1, GPR162, PADI4, NCR3, PAFAH1B1, GAST, TKT, LAX1, GLS, RRM1, ELP1, LEP, GLS2, SERPINA6, FOXP2, CHRNA1, DCTN1,
GNAL, PLA2G4A, CYP3A4, CCL5, KAT5, ATXN7, S100B, KCNQ2, MID2, B3GAT2, IVD, ATP1A2, GAD1, HEXA, FADS1, NOS2, HRAS, TFAP2A, ELANE, SERPINA1, IARS1, CCL2, HK1, CRYZ, PNOC,
CREBBP, SP6, FBP1, ALDH2, DCXR, GART, CDH13, HAND1, XBP1, TACR1

Gene list: mood disorder
A cognitive disorder that involves an excessive, irrational dread of everyday situations. (Human Disease Ontology, DOID_3324)
